# TG(18:4(6Z,9Z,12Z,15Z)/14:1(9Z)/20:4(8Z,11Z,14Z,17Z))

Organism: Homo sapiens
Source: Harmonizome dataset HMDB Metabolites of Enzymes
Set type: metabolite
Association: protein-metabolite associations by manual literature curation
Measurement: association by literature curation

Genes (34):
- APOA1 (apolipoprotein A1)
- APOA4 (apolipoprotein A4)
- APOA5 (apolipoprotein A5)
- APOB (apolipoprotein B)
- APOC3 (apolipoprotein C3)
- APOE (apolipoprotein E)
- CD36 (CD36 molecule (CD36 blood group))
- CEL (carboxyl ester lipase)
- CES1 (carboxylesterase 1)
- CETP (cholesteryl ester transfer protein)
- CPT1A (carnitine palmitoyltransferase 1A)
- CPT1B (carnitine palmitoyltransferase 1B)
- CPT2 (carnitine palmitoyltransferase 2)
- DGAT1 (diacylglycerol O-acyltransferase 1)
- DGAT2 (diacylglycerol O-acyltransferase 2)
- LIPA (lipase A, lysosomal acid type)
- LIPC (lipase C, hepatic type)
- LIPE (lipase E, hormone sensitive type)
- LIPF (lipase F, gastric type)
- LIPG (lipase G, endothelial type)
- LPL (lipoprotein lipase)
- MGLL (monoglyceride lipase)
- MOGAT1 (monoacylglycerol O-acyltransferase 1)
- MOGAT2 (monoacylglycerol O-acyltransferase 2)
- MOGAT3 (monoacylglycerol O-acyltransferase 3)
- MTTP (microsomal triglyceride transfer protein)
- P4HB (prolyl 4-hydroxylase subunit beta)
- PLB1 (phospholipase B1)
- PNLIP (pancreatic lipase)
- PNLIPRP1 (pancreatic lipase related protein 1)
- PNLIPRP2 (pancreatic lipase related protein 2 (gene/pseudogene))
- PNPLA3 (patatin like domain 3, 1-acylglycerol-3-phosphate O-acyltransferase)
- PNPLA4 (patatin like domain 4, phospholipase and triacylglycerol lipase)
- SLC27A1 (solute carrier family 27 member 1)

Link: http://www.hmdb.ca/metabolites/HMDB55400
